Organism: Homo sapiens
Source: Enrichr library GTEx Aging Signatures 2021
Set type: genes differentially expressed between older and younger samples
Resource: https://gtexportal.org/

Up-regulated or higher (250):
H2BC18, P2RX2, LINC01894, SOX9-AS1, ST6GALNAC4P1, BRINP1, SERPINA10, LOC100421336, RNA5SP122, ROR1-AS1, TMEM14EP, C10orf71, LMX1A, HSD52, PAMR1, GRIA1, ZIC2, IL6-AS1, RPS18P14, PTCHD4, SLC5A7, RPS26P45, SLC2A3, MTHFD2P1, AFAP1-AS1,
NAMA, LINC01915, KERA, MAS1L, RPS2P15, MUC12, LOC107984761, ISL1, ASXL3, RN7SL748P, HADHAP1, RPL21P65, SEC24AP1, PRG4, HBD, LINC02593, VN1R85P, CLIC6, HMGA2-AS1, IL6, OR52N4, C8orf34, CLEC4F, LRRC26, NFIA-AS2,
RASD1, SNORD14E, SNORD21, MFAP5, CDH10, LINC00519, CD70, RPL7P18, NXPE2, STEAP2-AS1, STC1, CYP4F60P, SPRY1, CRHR1, GAPDHP47, HLA-DQB1-AS1, EHD4-AS1, RPS17P1, IGFN1, FLJ40194, DMRT2, VSTM2B, TBXT, FAM180A, SLN,
FGF9, LOC101929130, PGAM1P5, DIRAS2, LINC01876, SFRP2, RPSAP3, SLED1, MAGI1-IT1, LOC105375166, SLITRK4, LINC01239, HOXD10, DRD2, EPHA5, RPS16P4, RPA4, PPP1R8P1, ADAMTS16, PKIA-AS1, LIPC, TRIM58, GLIS1, SLC4A1, ANKFN1,
RPS15AP30, AGBL1, RORB, KBTBD11-OT1, LUM, ANGPTL5, ATP6V1B1, LOC286178, GDF15, LGALS17A, ITGBL1, ADAMTS16-DT, ERICH2-DT, SLC6A11, FEZF1-AS1, CRISP2, AADACL2, RTEL1P1, FAM180B, MAFTRR, LRP1-AS, RPL13AP12, PASD1, SNORA33, MATN4,
RSPO4, GUCY1B2, CRABP2, LINC00670, MUC16, LOC101926964, HOXA9, WDR72, CA1, LINC00506, EGFR-AS1, OR52N2, PPIAP39, FGF14, HBG2, RGS1, FOLR1, CLEC2L, GXYLT1P4, CFD, ASAP1-IT2, GLRA3, POU3F4, AICDA, BCAP31P2,
MUC19, LINC02511, LOC100419679, DPYD-AS1, PURPL, NOL4, MFAP4, HBA1, ALAS2, CDH22, IGSF9, TMEM123-DT, RPS3AP38, LOC101928371, GDF6, DUX4L26, RPSAP36, BRCC3P1, NMRAL2P, SUMO4, IRX6, MMP27, NR4A1, OBI1-AS1, NR4A1AS,
DOCK4-AS1, DACT2, HBB, RPL32P32, HS3ST2, PCDHA5, BIRC7, NOX4, RN7SL364P, COMP, TTR, ALOX12P2, NDUFA9P1, LRRC2, CXCL11, H2BC26, HOXA6, KRT8P50, REC114, PYHIN1, SFTA1P, KRTAP5-1, OMG, RN7SL180P, SLC5A4,
EYA4, EIF3EP4, TTC3-AS1, LVRN, LOC339260, SLC25A2, HBA2, IL6ST-DT, ALX1, HMGB1P39, PIK3C2G, SNORD46, LRRC70, OFD1P17, PRH2, HYMAI, HUS1B, PNLIPRP3, C16orf89, POU5F2, PKD2L2, CP, NSRP1P1, CD69, ATP6V0CP4,
DUXAP8, RPS14P1, RPS2P47, EXOC3L4, CHMP1B2P, CACNA2D3-AS1, MASP1, HBM, RN7SL15P, RN7SL610P, AHSP, AIRN, ABCB5, LAMC3, SPAG17, MYO3B, NETO1, CDHR4, DUSP13B, HBQ1, RNU1-67P, ADRA1A, LINC01133, PROK2, NUTF2P6

Down-regulated or lower (250):
TNFSF8, C13orf46, NEFH, EPHA7, CYP51A1, C1QB, NHLRC1, ACTN1, LINC01446, RRS1-DT, MC4R, HERC2P5, SORBS1, ILDR2, ASB5, CNTNAP3C, TACR2, PNOC, TGFBR3L, NIBAN1, LIPN, HPS6, KCNMB1, TPI1P2, BHMT,
RPL17P21, SST, CD3E, KLHL11, UBXN10, ECEL1, CCDC87, DAAM2, KCNF1, SULT1B1, POTEJ, SCUBE3, NPTX1, CD1C, ADAMDEC1, KLHL38, LOC102724050, CD40LG, FCMR, CAP1P1, STXBP5L, GREB1L, FCGR3A, LINC02015, MAP3K20,
CLP1, CCDC144A, SIGLEC7, GPR37, NGB, TSSK5P, TXNDC2, SLC26A3, DHX40P1, KCNB1, CD8A, GTF2A1L, SIT1, AFF3, NAPSB, LIX1, BMP3, AKR1C1, MIR223HG, LOC646588, IGFBPL1, SH2D1A, DEFB4A, TLR8, FBN2,
C8orf88, SLAMF1, XCR1, MIR17HG, FBXO32, SLC8A2, ITGB1, TPM1, UBASH3A, PDCD1, LINC00163, SIGLEC10, TMEM252, KLRC1, ZIK1, SLC9A7P1, EBI3, MAOA, KLK6, ZFY, DKK4, LOC105369203, CHRDL2, HSPA2, ICOS,
SYNC, NKD1, DPP10, SCIMP, PCDH7, ZNF154, PALLD, GTF2I, IKZF3, LOC101928228, IDO1, FCN3, NWD2, MIR3142HG, CCR5, ALDH1B1, SIRPG, NANOS1, TEX13D, GPS2P1, COL4A6, LINC01581, MMP1, ACTG2, IL24,
EML5, IL2RA, MYH11, PCDHAC2, CD3G, CD2, SAMMSON, RPSAP7, CD5, CENPBD1P, PHOX2A, HEPHL1, TMEM52B, UFSP1, CYSLTR1, BPIFA2, LINC02269, MIR22HG, MAP10, ULBP3, ACTRT3, NOC2LP1, POTEE, RNF126P1, LINC01559,
CST5, PLA2G2D, LINC00578, LOC101927377, PRUNE2, SOX30, ADAMTS8, SVIL, CCKAR, SMYD1, LOC112267871, POTEF, CD3D, LINC01954, RSPO2, NKAPL, RNASE6, HTR2B, PHOX2B, TUBB1, GIMAP6, FOLR2, GYG2, DNAH11, ST18,
SACK1D, ANXA13, MYLK, CD1E, TES, LMNTD1, MSL3B, FLT3, ITGB2, SYDE2, CA4, LY86, CST9, FCGR1BP, RAB3B, SLC12A3, LINC01783, PTGS1, LOC100419170, LOC102724843, SLAMF6, CAP1P2, TNF, ADH5, LINC01829,
CD180, LYZ, CD1B, GRPR, IQCJ-SCHIP1, C1QC, PCYT1B, OLAH, NNAT, PSMC1, SYNPO2, IL7R, VSIG4, RNASE2, ZCCHC12, LOC101928731, MPEG1, CD163, MS4A4A, IL17F, CXCR3, SLC2A12, ACOT1, CD86, SLITRK3,
CX3CR1, DDX28, ZNF516-DT, CCKBR, RIMS1, GPR25, SLC27A6, LINC01714, MIRLET7A1HG, MUC15, MYO16, CLGN, ARSB, CALD1, AARD, LINC02273, TNC, FCGR1A, FPR1, MBNL1-AS1, CCR2, GSTT3P, FCGBP, C1QA, SIGLEC14

Set: GTEx Esophagus 20-29 vs 60-69
